Organism: Homo sapiens
Source: DisGeNET, curated associations
Class: Neoplastic Process

Associated genes (13):
- ABL1 (ABL proto-oncogene 1, non-receptor tyrosine kinase): score 0.40; CTD; 1 papers
- BRAF (B-Raf proto-oncogene, serine/threonine kinase): score 0.40; CTD; 1 papers
- CAV1 (caveolin 1): score 0.40; CTD; 1 papers
- CDKN2A (cyclin dependent kinase inhibitor 2A): score 0.40; CTD; 1 papers
- ERBB2 (erb-b2 receptor tyrosine kinase 2): score 0.40; CTD; 1 papers
- KRAS (KRas proto-oncogene, GTPase): score 0.40; CTD; 2 papers
- NFE2L2 (NFE2 like bZIP transcription factor 2): score 0.40; CTD; 1 papers
- MIR143 (microRNA 143): score 0.40; CTD; 1 papers
- MIR203A (microRNA 203a): score 0.40; CTD; 1 papers
- CUX1 (cut like homeobox 1): score 0.37; CTD; 1 papers
- PAFAH1B1 (platelet activating factor acetylhydrolase 1b regulatory subunit 1): score 0.33; CTD; 1 papers
- SNORD50A (small nucleolar RNA, C/D box 50A): score 0.30; CTD; 1 papers
- SNORD50B (small nucleolar RNA, C/D box 50B): score 0.30; CTD; 1 papers

Disease: Carcinogenesis
UMLS: C0596263
